SMAD4 (SMAD family member 4)
Homo sapiens, ChEA3 tissue library, fibroblast

Content: genes co-expressed with the factor in samples of this tissue

Co-expressed genes (300):
NUFIP2 SMG1 PANK3 SP3 EIF4B NSD1 SMG1P1 MIB1 MED13 MEX3C DYRK1A NR2C2 USP9X DDX17 SMG1P3 TNKS CNOT1 MED13L WDFY3 DDX6 MACF1 ACACA ZNF217 DMXL1 TCF20
TNPO1 RNF169 PAWR BTAF1 ICE1 UBR5 ZMYM2 UBXN7 ALMS1 RBM12B FEM1B LRBA PTPRG NUP153 ECPAS SP1 TBC1D16 CDK12 ADNP2 JMJD1C ARL5B CEP192 TAOK1 RLIM STRN
TOP2B CHD6 PTBP3 NOTCH2 HUWE1 RBM12 ZFYVE9 TASOR2 PTPRS ZNF460 PDS5A CSDE1 PIK3C2A ANAPC1 DIDO1 ZDHHC20 HECTD1 PCNX1 EP300 CHD8 KDM1A SMCHD1 MDN1 GTF2I PRKDC
IPO5 ARFGEF1 USP24 ZNF687 NCKAP1 AHCTF1 GPBP1L1 BMPR1A SPRED1 DOCK1 ZNF532 ATM ARFGEF2 SETX MYSM1 RIF1 XPO1 OPA1 LRP6 TNRC6A UTRN XPO4 DENND11 SMARCA5 FARP2
TRIP12 URB1 CREBZF ZKSCAN8 KIF13A KCTD3 ZBTB39 STK35 WAPL RCC2 MBTD1 RP11-17E4.1 PRKD3 MCL1 CELF1 TJP1 RP11-445J14.1 AFF4 ADGRL2 FBXW11 MTOR CHD4 GSK3B KDM6A AFDN
TNKS2 RIC1 PUM1 PARD3 MTX3 ATP11B ANKRD17 AMER1 DUSP16 ARHGAP35 UBR4 YES1 ZNF496 RBM27 PEAK1 USP32 ATG2B EPC2 ARHGAP5 XPOT AGFG1 RBMS1 UGGT1 CRKL TET1
HEATR1 PIKFYVE ZBTB37 USP25 SFT2D2 SMAD5 RYKP1 CSPG4P10 HTT CHML FAM53C HERC2 ZMYM4 ZBED6 ELK4 OGA IPO7 ZDBF2 G3BP2 NCOA2 BMP2K HNRNPU WWC2 RANBP2 NUP205
QKI SETD5 FHIP1A LLGL1 SMCR8 EIF4EBP2 ZZEF1 RC3H2 PPP4R3A PRR14L TRIO PHLPP1 HIPK1 FAM169A ANKRD50 ANO6 TCF4 TRIM71 SPAG9 PIP5K1A TAF4B INPP4A ZC3H11A RALGAPB POLR1A
JADE3 DCP2 ATF7IP ARHGAP21 EEF2 FNBP1L ASCC3 BIRC6 PHF3 WDR82 PLEKHA8 ARPP19 HELZ LARS1 CKAP5 DDI2 SPIN1 CBL DIP2B FRYL CREB1 FAT1 ZNF354C CECR2 NUP98
OBSL1 POU2F1 MIER3 UBE4B VGLL3 RNF213 RBM15 YAP1 RAD23B RP11-667M19.9 CRYBG3 PURB PDPR DNAJC13 SETDB1 GRK3 DHX40 MLEC CMTM4 ZNF398 RAB3GAP2 GNA13 TEAD1 ADAR ZNF462
BRWD3 SIN3A FBXO30 BACH1 FXR1 PDHA1P1 UNC13B SLC4A7 USO1 LIG3 KIAA1958 UBFD1 TRRAP GCN1 SYNE2 AGO2 STAG3 PPP4R2 KHNYN ARHGEF11 POGZ HIPK3 KIF1B VIRMA DHX9
G3BP1 ZNF678 RBM33 COPG2 BRAF IGF2BP1 RYK RASSF8 CASC3 PPP1CC ABI2 AFF1 LIN28B STAT5B ERLN KLHL15 UBP1 VPS13D STX6 JMY TLK2 LIN28A AK4 MTMR3 KDM4A
